Organism: Gallus gallus
Source: Gene Ontology annotations
Aspect: molecular function
Evidence codes: IEA electronic annotation

Genes annotated directly (1):
- PAM (peptidylglycine alpha-amidating monooxygenase): enables, IEA

GO term: peptidylamidoglycolate lyase activity
Catalysis of the reaction: peptidylamidoglycolate = peptidyl amide + glyoxylate.
Identifier: GO:0004598
Parent terms: is a amidine-lyase activity; is a catalytic activity, acting on a protein
